increased circulating galactitol level
Rattus norvegicus, Rat Genome Database, Mammalian Phenotype annotations

increase in the amount of galacticol in the blood

Identifier: MP:0014935
Parent terms: is a increased galactitol level; is a abnormal circulating galactitol level
Child terms with annotated genes: increased erythocyte galactitol level (1)

Genes whose perturbation gives this phenotype (1):
- Galt (galactose-1-phosphate uridylyltransferase): PMID:31845342
